# PMC7378646 F2

Organism: Homo sapiens
Source: Enrichr library PFOCR Pathways 2023
Set type: genes read from a pathway figure of a published paper
Resource: https://pfocr.wikipathways.org/

Genes (12):
WNT3A, YAP1, WNT5A, TAFAZZIN, LRP6, DVL2, LATS2, MST1, LATS1, LRP5, WNT5B, APC

Study: PMC7378646
